PD229524
Homo sapiens, Probes & Drugs

Targets (5):
- HTT (huntingtin): biochemical pActivity 4.45
- PHKA2 (phosphorylase kinase regulatory subunit alpha 2): biochemical pActivity 4.75
- GAA (alpha glucosidase): biochemical pActivity 4.45
- GFER (growth factor, augmenter of liver regeneration): biochemical pActivity 5.92
- SMN1 (survival of motor neuron 1, telomeric): biochemical pActivity 4.7
